Organism: Homo sapiens
Source: Enrichr library Rare Diseases AutoRIF ARCHS4 Predictions
Set type: genes associated with a disease
Resource: https://amp.pharm.mssm.edu/geneshot/

Genes (200):
NPTXR, SPTAN1, ARHGEF25, PKD1, PHYHIP, MAP4, YWHAG, RAB6B, DYNLL2, SCAF1, SLC6A17, SORT1, TAOK2, PLD3, PLEKHB1, SYNGR1, ADORA1, AGAP3, CTIF, ASPNAT, PPP3R1, ARL8A, NACC2, SLC22A17, CPLX1,
RAP1GAP, FBXL16, SREBF2, MAP3K10, CALM3, GRIN1, PIP5K1C, DNAJC6, WBP2, ITPK1, MYO18A, PTPA, ADAM11, NCOR2, DNAJB2, TBC1D9B, GRINA, PSD, ALDH4A1, DAGLA, DLG4, AGPAT3, PACSIN1, ATP2B2, CAMKK2,
HECTD4, GABBR1, ACAP3, ATP1A3, BCL2L2, RPTOR, SNCB, PPP6R2, NRXN2, KLC2, CIC, SNAP25, TOLLIP, GPRC5B, TOM1L2, DAB2IP, ATP6V0A1, SLC25A23, DNM1, SEPTIN5, NGEF, USF2, KIAA0930, MCF2L, NFE2L1,
RP5-1187M17.10, CDC42BPB, SLC8A2, SLC17A7, LMTK3, PPP2R2C, ARHGEF11, LYNX1, CEP170B, KCNT1, CDK18, KCNC3, KCNA2, STXBP1, PNMA8B, NCS1, CPLX2, STX1B, MAPK8IP3, TEF, TP53INP2, YWHAH, GNAO1, RIMS3, CA11,
PTGDS, NDRG4, FAM163B, KIF1C, LGI3, ARHGEF10L, COBL, ADGRL1, NDRG2, CRTC1, KIF1A, SYN1, TPPP, MTURN, TPCN1, SYP, PDZD4, TMEM151B, GABRD, GAS7, ACO2, PDXK, EPB41L1, GIT1, ABCA2,
VSNL1, KIF5A, CADM3, CAMK2A, ABHD12, PDE4DIP, FAM168A, PRRC2B, KCNJ9, CLSTN3, DNAJC5, PLEKHM2, DIRAS1, ZC3H7B, MTSS2, LAMP1, ATP2A2, TMEM63B, BRSK1, PAQR6, ATRN, SCAMP5, ARF3, PRKAR1B, SPTBN2,
SPTBN4, DCTN1, UNC13A, TNPO2, THRA, ATXN7L3, MINK1, UNC5A, MEGF8, NCDN, CLPTM1, HCN2, FAIM2, PI4KA, PPFIA3, MAPK8IP1, NUCB1, ATP6V0C, SIRPA, MAP1A, ARHGEF4, RALGDS, CLIP2, MAPK8IP2, SBF1,
SYN2, HPCAL4, IQSEC2, RNF187, BSN, SCN1B, PACS2, B3GAT1, MAPRE3, SNPH, EPB41L3, IGSF8, CD81, ATN1, PPFIA4, ADGRB2, ABR, CAMK2B, TUBB4A, SLC12A5, GDI1, MTCL2, CAMTA2, CLCN7, CEND1

Gene list: Progressive myoclonic epilepsy
